DG(20:4(5Z,8Z,11Z,14Z)/18:1(11Z)/0:0)
Homo sapiens, Harmonizome dataset HMDB Metabolites of Enzymes

Link: http://www.hmdb.ca/metabolites/HMDB07507
Set type: metabolite
Association: protein-metabolite associations by manual literature curation
Measurement: association by literature curation

Genes (120):
- AGK (acylglycerol kinase)
- AKAP13 (A-kinase anchoring protein 13)
- ARAF (A-Raf proto-oncogene, serine/threonine kinase)
- ARHGAP29 (Rho GTPase activating protein 29)
- ARHGAP45 (Rho GTPase activating protein 45)
- ARHGEF2 (Rho/Rac guanine nucleotide exchange factor 2)
- ARHGEF28 (Rho guanine nucleotide exchange factor 28)
- AWAT1 (acyl-CoA wax alcohol acyltransferase 1)
- AWAT2 (acyl-CoA wax alcohol acyltransferase 2)
- BRAF (B-Raf proto-oncogene, serine/threonine kinase)
- CDC42BPA (CDC42 binding protein kinase alpha)
- CDC42BPB (CDC42 binding protein kinase beta)
- CDC42BPG (CDC42 binding protein kinase gamma)
- CDIPT (CDP-diacylglycerol--inositol 3-phosphatidyltransferase)
- CDS1 (CDP-diacylglycerol synthase 1)
- CDS2 (CDP-diacylglycerol synthase 2)
- CEL (carboxyl ester lipase)
- CHN1 (chimerin 1)
- CHN2 (chimerin 2)
- CHPT1 (choline phosphotransferase 1)
- CIT (citron rho-interacting serine/threonine kinase)
- DAGLA (diacylglycerol lipase alpha)
- DAGLB (diacylglycerol lipase beta)
- DEF8 (differentially expressed in FDCP 8 homolog)
- DGAT1 (diacylglycerol O-acyltransferase 1)
- DGAT2 (diacylglycerol O-acyltransferase 2)
- DGAT2L6 (diacylglycerol O-acyltransferase 2 like 6)
- DGKA (diacylglycerol kinase alpha)
- DGKB (diacylglycerol kinase beta)
- DGKD (diacylglycerol kinase delta)
- DGKE (diacylglycerol kinase epsilon)
- DGKG (diacylglycerol kinase gamma)
- DGKH (diacylglycerol kinase eta)
- DGKI (diacylglycerol kinase iota)
- DGKK (diacylglycerol kinase kappa)
- DGKQ (diacylglycerol kinase theta)
- DGKZ (diacylglycerol kinase zeta)
- GAL3ST1 (galactose-3-O-sulfotransferase 1)
- GMIP (GEM interacting protein)
- KSR1 (kinase suppressor of ras 1)
- KSR2 (kinase suppressor of ras 2)
- LIPC (lipase C, hepatic type)
- LIPE (lipase E, hormone sensitive type)
- LIPF (lipase F, gastric type)
- LIPG (lipase G, endothelial type)
- LPL (lipoprotein lipase)
- MOGAT1 (monoacylglycerol O-acyltransferase 1)
- MOGAT2 (monoacylglycerol O-acyltransferase 2)
- MOGAT3 (monoacylglycerol O-acyltransferase 3)
- MYO9A (myosin IXA)
- MYO9B (myosin IXB)
- PCYT1A (phosphate cytidylyltransferase 1A, choline)
- PDZD8 (PDZ domain containing 8)
- PGS1 (phosphatidylglycerophosphate synthase 1)
- PITPNM1 (phosphatidylinositol transfer protein membrane associated 1)
- PLCB1 (phospholipase C beta 1)
- PLCB2 (phospholipase C beta 2)
- PLCB3 (phospholipase C beta 3)
- PLCB4 (phospholipase C beta 4)
- PLCD1 (phospholipase C delta 1)
- PLCD3 (phospholipase C delta 3)
- PLCD4 (phospholipase C delta 4)
- PLCE1 (phospholipase C epsilon 1)
- PLCG1 (phospholipase C gamma 1)
- PLCG2 (phospholipase C gamma 2)
- PLCH1 (phospholipase C eta 1)
- PLCH2 (phospholipase C eta 2)
- PLCZ1 (phospholipase C zeta 1)
- PLEKHM1 (pleckstrin homology and RUN domain containing M1)
- PLEKHM1P1 (pleckstrin homology and RUN domain containing M1 pseudogene 1)
- PLEKHM3 (pleckstrin homology domain containing M3)
- PLPP1 (phospholipid phosphatase 1)
- PLPP2 (phospholipid phosphatase 2)
- PLPP3 (phospholipid phosphatase 3)
- PNLIP (pancreatic lipase)
- PNLIPRP1 (pancreatic lipase related protein 1)
- PNLIPRP2 (pancreatic lipase related protein 2 (gene/pseudogene))
- PNLIPRP3 (pancreatic lipase related protein 3)
- PNPLA2 (patatin like domain 2, triacylglycerol lipase)
- PNPLA3 (patatin like domain 3, 1-acylglycerol-3-phosphate O-acyltransferase)
- PNPLA4 (patatin like domain 4, phospholipase and triacylglycerol lipase)
- PRKCA (protein kinase C alpha)
- PRKCB (protein kinase C beta)
- PRKCD (protein kinase C delta)
- PRKCE (protein kinase C epsilon)
- PRKCG (protein kinase C gamma)
- PRKCH (protein kinase C eta)
- PRKCI (protein kinase C iota)
- PRKCQ (protein kinase C theta)
- PRKCZ (protein kinase C zeta)
- PRKD1 (protein kinase D1)
- PRKD2 (protein kinase D2)
- PRKD3 (protein kinase D3)
- RACGAP1 (Rac GTPase activating protein 1)
- RAF1 (Raf-1 proto-oncogene, serine/threonine kinase)
- RAPGEF2 (Rap guanine nucleotide exchange factor 2)
- RASGRP1 (RAS guanyl releasing protein 1)
- RASGRP2 (RAS guanyl releasing protein 2)
- RASGRP3 (RAS guanyl releasing protein 3)
- RASGRP4 (RAS guanyl releasing protein 4)
- RASSF1 (Ras association domain family member 1)
- RASSF5 (Ras association domain family member 5)
- ROCK1 (Rho associated coiled-coil containing protein kinase 1)
- ROCK2 (Rho associated coiled-coil containing protein kinase 2)
- SGMS1 (sphingomyelin synthase 1)
- SGMS2 (sphingomyelin synthase 2)
- SNTG1 (syntrophin gamma 1)
- STAC (SH3 and cysteine rich domain)
- STAC2 (SH3 and cysteine rich domain 2)
- STAC3 (SH3 and cysteine rich domain 3)
- TNS2 (tensin 2)
- TRPC3 (transient receptor potential cation channel subfamily C member 3)
- TRPC6 (transient receptor potential cation channel subfamily C member 6)
- TRPC7 (transient receptor potential cation channel subfamily C member 7)
- UNC13A (unc-13 homolog A)
- UNC13B (unc-13 homolog B)
- UNC13C (unc-13 homolog C)
- VAV1 (vav guanine nucleotide exchange factor 1)
- VAV2 (vav guanine nucleotide exchange factor 2)
- VAV3 (vav guanine nucleotide exchange factor 3)
